GO term: RAD6-UBR2 ubiquitin ligase complex
Species: Saccharomyces cerevisiae S288C
Database: Gene Ontology annotations
Description: A ubiquitin ligase complex consisting of RAD6 and UBR2 components. It may act in a quality control pathway for proteins synthesized on cytosolic ribosomes. The UBR2 component lacks sequence motifs required for N-end rule degradation.
Identifier: GO:1990305
Synonyms: RAD6-UBR2 complex
Parent terms: is a intracellular protein-containing complex; is a transferase complex
Aspect: cellular component
Evidence codes: IPI physical interaction

Genes annotated directly (2):
- UBR2 (putative ubiquitin-protein ligase UBR2): part of, IPI PMID:15504724
- RAD6 (E2 ubiquitin-conjugating protein RAD6): part of, IPI PMID:15504724
